Organism: Gallus gallus
Source: miEAA, miRBase Family precursor

microRNAs (1):
- gga-mir-1416

microRNA set: mir-1426
